GO term: sequence-specific single stranded DNA binding
Species: Homo sapiens
Database: Gene Ontology annotations
Description: Binding to single-stranded DNA of a specific nucleotide composition.
Identifier: GO:0098847
Parent terms: is a single-stranded DNA binding; is a sequence-specific DNA binding
Child terms with annotated genes: single-stranded telomeric DNA binding (12)
Aspect: molecular function
Evidence codes: IEA electronic annotation

Genes annotated directly (1):
- PCBP1 (poly(rC) binding protein 1): enables, IEA

Further genes annotated to more specific terms (12):
CTC1, HNRNPA1, HNRNPA2B1, NABP2, POT1, RAD50, RPA1, RPA2, STN1, TERF1, TERF2, TERF2IP
